Organism: Saccharomyces cerevisiae S288C
Source: Gene Ontology annotations
Aspect: biological process
Evidence codes: IBA biological aspect of ancestor; IDA direct assay; IEA electronic annotation; IMP mutant phenotype

Genes annotated directly (1):
- DUT1: involved in, IDA PMID:21548881; IMP PMID:21548881; IEA; IBA

GO term: dUTP catabolic process
The chemical reactions and pathways resulting in the breakdown of dUTP, deoxyuridine (5'-)triphosphate.
Identifier: GO:0046081
Synonyms: dUTP breakdown; dUTP catabolism; dUTP degradation
Parent terms: is a deoxyribonucleoside triphosphate catabolic process; is a pyrimidine deoxyribonucleoside triphosphate catabolic process; is a pyrimidine deoxyribonucleotide catabolic process; is a dUTP metabolic process
